unresolved
Homo sapiens, Harmonizome dataset GeneRIF Biological Term Annotations

Set type: biological term
Association: gene-biological term associations from literature-supported statements describing functions of genes
Measurement: association by literature curation

Genes (11):
SCN1B, SLC6A4, TSHR, CDKN1A, MTM1, MIF, DRD4, TP53, ECM1, SCN2A, CYGB
